Organism: Arabidopsis thaliana
Source: Gene Ontology annotations
Aspect: biological process
Evidence codes: IBA biological aspect of ancestor; IGI genetic interaction; IMP mutant phenotype

Genes annotated directly (7):
- MYB92 (myb domain protein 92): acts upstream of or within, IMP PMID:32246506
- ADAP (ARIA-interacting double AP2 domain protein): acts upstream of or within, IGI with WRI4, WRI1 PMID:23243127; IMP PMID:23243127 | involved in, IBA
- NRB4 (mediator of RNA polymerase II transcription subunit 15a-like protein): acts upstream of or within, IMP PMID:27246098
- LEC1 (Histone superfamily protein): acts upstream of or within, IMP PMID:18689444
- WRI4 (Integrase-type DNA-binding superfamily protein): acts upstream of or within, IGI with ADAP, WRI1 PMID:23243127; IMP PMID:23243127 | involved in, IBA
- MYB115 (myb domain protein 115): acts upstream of or within, IGI with MYB118 PMID:27681170
- MYB118 (myb domain protein 118): acts upstream of or within, IGI with MYB115 PMID:27681170

GO term: positive regulation of fatty acid biosynthetic process
Any process that activates or increases the frequency, rate or extent of the chemical reactions and pathways resulting in the formation of fatty acids.
Identifier: GO:0045723
Synonyms: positive regulation of fatty acid anabolism; positive regulation of fatty acid biosynthesis; positive regulation of fatty acid formation; positive regulation of fatty acid synthesis; up regulation of fatty acid biosynthetic process; up-regulation of fatty acid biosynthetic process
Parent terms: is a regulation of fatty acid biosynthetic process; is a positive regulation of fatty acid metabolic process; is a positive regulation of lipid biosynthetic process
Regulates: positively regulates fatty acid biosynthetic process
Child terms with annotated genes: positive regulation of unsaturated fatty acid biosynthetic process (2)
